occupational asthma
Xenopus laevis, Alliance of Genome Resources disease annotations

An environmental induced asthma that is characterized by a variable airflow limitation due to exposure to inhaled irritants in the workplace.

Identifier: DOID:0080820
Synonyms: occupational asthmas
Parent terms: is a environmentally induced asthma; is a Occupational Diseases
Evidence codes: IEA electronic annotation

Associated genes (1):
- gc.S (group-specific component (vitamin D binding protein) S homeolog): marker via orthology, IEA based on GC (Hsa)
